GO term: minus-end-directed organelle transport along microtubule
Species: Rattus norvegicus
Database: Gene Ontology annotations
Description: The directed movement of an organelle towards the minus end of a microtubule, mediated by motor proteins. This process begins with the attachment of an organelle to a microtubule, and ends when the organelle reaches its final destination.
Identifier: GO:0072385
Synonyms: microtubule minus-end-directed organelle localization
Parent terms: is a organelle transport along microtubule
Child terms with annotated genes: minus-end-directed vesicle transport along microtubule (1)
Aspect: biological process
Evidence codes: IEA electronic annotation; ISO sequence orthology

Genes annotated directly (3):
- Bicd1 (BICD cargo adaptor 1): involved in, ISO
- Bicd2 (BICD cargo adaptor 2): involved in, ISO
- Mreg (melanoregulin): involved in, IEA; ISO

Further genes annotated to more specific terms (1):
Kifc1
